Kinase: DDR1 (discoidin domain receptor tyrosine kinase 1)
Species: Homo sapiens
Database: KEA3, HIPPIE library
Content: binding partners from HIPPIE

Interacting proteins (131):
- FAM234A (family with sequence similarity 234 member A)
- LMNA (lamin A/C)
- PCNA (proliferating cell nuclear antigen)
- PTPN11 (protein tyrosine phosphatase non-receptor type 11)
- DNAJB12 (DnaJ heat shock protein family (Hsp40) member B12)
- ATP12A (ATPase H+/K+ transporting non-gastric alpha2 subunit)
- SLC10A7 (solute carrier family 10 member 7)
- RPS10 (ribosomal protein S10)
- FAHD1 (FAH domain containing oxaloacetate decarboxylase 1)
- EEF1A1 (eukaryotic translation elongation factor 1 alpha 1)
- TENM3 (teneurin transmembrane protein 3)
- ADM (adrenomedullin)
- SRSF11 (serine and arginine rich splicing factor 11)
- SDF4 (stromal cell derived factor 4)
- SLX9 (SLX9 ribosome biogenesis factor)
- RUVBL2 (RuvB like AAA ATPase 2)
- PXMP2 (peroxisomal membrane protein 2)
- INPP5D (inositol polyphosphate-5-phosphatase D)
- UBAC2 (UBA domain containing 2)
- FLOT2 (flotillin 2)
- SNAPIN (SNAP associated protein)
- IRAG1 (inositol 1,4,5-triphosphate receptor associated 1)
- CDK5RAP3 (CDK5 regulatory subunit associated protein 3)
- TTR (transthyretin)
- ARL1 (ARF like GTPase 1)
- CPSF6 (cleavage and polyadenylation specific factor 6)
- MANEA (mannosidase endo-alpha)
- CDH1 (cadherin 1)
- KRT10 (keratin 10)
- STARD3 (StAR related lipid transfer domain containing 3)
- ARMC10 (armadillo repeat containing 10)
- AGT (angiotensinogen)
- VDAC2 (voltage dependent anion channel 2)
- NCK2 (NCK adaptor protein 2)
- NNT (nicotinamide nucleotide transhydrogenase)
- LONP1 (lon peptidase 1, mitochondrial)
- IMPDH2 (inosine monophosphate dehydrogenase 2)
- ACSL4 (acyl-CoA synthetase long chain family member 4)
- SHC1 (SHC adaptor protein 1)
- NHERF1 (NHERF family PDZ scaffold protein 1)
- GALNT7 (polypeptide N-acetylgalactosaminyltransferase 7)
- NUDT3 (nudix hydrolase 3)
- EDN1 (endothelin 1)
- BTAF1 (B-TFIID TATA-box binding protein associated factor 1)
- SLC67A1 (solute carrier family 67 member 1)
- RPL30 (ribosomal protein L30)
- CD9 (CD9 molecule)
- TNPO1 (transportin 1)
- COL11A1 (collagen type XI alpha 1 chain)
- OPA1 (OPA1 mitochondrial dynamin like GTPase)
- ALDH3A2 (aldehyde dehydrogenase 3 family member A2)
- IGLL1 (immunoglobulin lambda like polypeptide 1)
- IRAK2 (interleukin 1 receptor associated kinase 2)
- HSP90AA1 (heat shock protein 90 alpha family class A member 1)
- NOLC1 (nucleolar and coiled-body phosphoprotein 1)
- MAPK6 (mitogen-activated protein kinase 6)
- XRCC5 (X-ray repair cross complementing 5)
- FECH (ferrochelatase)
- HNRNPL (heterogeneous nuclear ribonucleoprotein L)
- HLA-DRB1 (major histocompatibility complex, class II, DR beta 1)
- HESX1 (HESX homeobox 1)
- HDAC8 (histone deacetylase 8)
- HSPB1 (heat shock protein family B (small) member 1)
- LEMD2 (LEM domain nuclear envelope protein 2)
- COL2A1 (collagen type II alpha 1 chain)
- VIP (vasoactive intestinal peptide)
- ESR2 (estrogen receptor 2)
- ZMPSTE24 (zinc metallopeptidase STE24)
- CD4 (CD4 molecule)
- RAP2B (RAP2B, member of RAS oncogene family)
- CDH2 (cadherin 2)
- LYN (LYN proto-oncogene, Src family tyrosine kinase)
- NUCKS1 (nuclear casein kinase and cyclin dependent kinase substrate 1)
- ANXA6 (annexin A6)
- ADCYAP1 (adenylate cyclase activating polypeptide 1)
- TNFRSF10B (TNF receptor superfamily member 10b)
- FOLH1 (folate hydrolase 1)
- PDIA5 (protein disulfide isomerase family A member 5)
- NDRG1 (N-myc downstream regulated 1)
- RGS2 (regulator of G protein signaling 2)
- SSR4 (signal sequence receptor subunit 4)
- CLEC4M (C-type lectin domain family 4 member M)
- GLT8D2 (glycosyltransferase 8 domain containing 2)
- PLD6 (phospholipase D family member 6)
- LEMD3 (LEM domain containing 3)
- POTEH (POTE ankyrin domain family member H)
- COL3A1 (collagen type III alpha 1 chain)
- PIK3CB (phosphatidylinositol-4,5-bisphosphate 3-kinase catalytic subunit beta)
- SNRNP40 (small nuclear ribonucleoprotein U5 subunit 40)
- EPHB4 (EPH receptor B4)
- MYH9 (myosin heavy chain 9)
- MANEAL (mannosidase endo-alpha like)
- DAAM1 (dishevelled associated activator of morphogenesis 1)
- ATP5MF (ATP synthase membrane subunit f)
- RGPD5 (RANBP2 like and GRIP domain containing 5)
- NDUFA9 (NADH:ubiquinone oxidoreductase subunit A9)
- UTRN (utrophin)
- MTDH (metadherin)
- NDUFB4 (NADH:ubiquinone oxidoreductase subunit B4)
- CD81 (CD81 molecule)
- MOV10 (Mov10 RNA helicase)
- COL5A2 (collagen type V alpha 2 chain)
- ACTB (actin beta)
- NPPC (natriuretic peptide C)
- FAAH (fatty acid amide hydrolase)
- HSPA8 (heat shock protein family A (Hsp70) member 8)
- RBM39 (RNA binding motif protein 39)
- NXF1 (nuclear RNA export factor 1)
- MTHFD1 (methylenetetrahydrofolate dehydrogenase, cyclohydrolase and formyltetrahydrofolate synthetase 1)
- POMGNT1 (protein O-linked mannose N-acetylglucosaminyltransferase 1 (beta 1,2-))
- LAMTOR1 (late endosomal/lysosomal adaptor, MAPK and MTOR activator 1)
- SACK1F (scaffolding CK1 anchoring protein F)
- TUBB8 (tubulin beta 8 class VIII)
- B4GALT1 (beta-1,4-galactosyltransferase 1)
- TM4SF1 (transmembrane 4 L six family member 1)
- IRS1 (insulin receptor substrate 1)
- EDN2 (endothelin 2)
- TMT1A (thiol methyltransferase 1A)
- GAST (gastrin)
- MRPS25 (mitochondrial ribosomal protein S25)
- CDC37 (cell division cycle 37, HSP90 cochaperone)
- KBTBD3 (kelch repeat and BTB domain containing 3)
- PLCG1 (phospholipase C gamma 1)
- PIK3R1 (phosphoinositide-3-kinase regulatory subunit 1)
- RPS23 (ribosomal protein S23)
- BEND5 (BEN domain containing 5)
- DDR1 (discoidin domain receptor tyrosine kinase 1)
- MRPL44 (mitochondrial ribosomal protein L44)
- CSNK2A1 (casein kinase 2 alpha 1)
- FRS2 (fibroblast growth factor receptor substrate 2)
- HSPA4 (heat shock protein family A (Hsp70) member 4)
